Organism: Homo sapiens
Source: miEAA, GO Annotations indirect mature

microRNAs (311):
hsa-let-7a-3p, hsa-let-7b-3p, hsa-let-7b-5p, hsa-let-7c-3p, hsa-let-7f-1-3p, hsa-let-7f-2-3p, hsa-miR-1-3p, hsa-miR-100-5p, hsa-miR-101-3p, hsa-miR-103a-3p, hsa-miR-106a-5p, hsa-miR-106b-5p, hsa-miR-107, hsa-miR-10a-5p, hsa-miR-10b-5p, hsa-miR-1182, hsa-miR-1185-1-3p, hsa-miR-1185-2-3p, hsa-miR-1207-3p, hsa-miR-1208, hsa-miR-1233-5p, hsa-miR-1234-3p, hsa-miR-1245b-3p, hsa-miR-1258, hsa-miR-125a-3p,
hsa-miR-1264, hsa-miR-1266-5p, hsa-miR-1270, hsa-miR-1271-3p, hsa-miR-1277-5p, hsa-miR-128-3p, hsa-miR-1297, hsa-miR-1304-3p, hsa-miR-132-3p, hsa-miR-143-5p, hsa-miR-144-3p, hsa-miR-146a-5p, hsa-miR-149-5p, hsa-miR-150-5p, hsa-miR-155-5p, hsa-miR-15a-5p, hsa-miR-15b-5p, hsa-miR-16-1-3p, hsa-miR-16-5p, hsa-miR-17-5p, hsa-miR-181a-5p, hsa-miR-182-5p, hsa-miR-186-3p, hsa-miR-186-5p, hsa-miR-18a-3p,
hsa-miR-18a-5p, hsa-miR-190a-3p, hsa-miR-1913, hsa-miR-192-5p, hsa-miR-193b-3p, hsa-miR-195-5p, hsa-miR-197-3p, hsa-miR-1972, hsa-miR-1976, hsa-miR-198, hsa-miR-19a-3p, hsa-miR-19b-3p, hsa-miR-203a-3p, hsa-miR-20a-3p, hsa-miR-20a-5p, hsa-miR-20b-5p, hsa-miR-21-5p, hsa-miR-210-3p, hsa-miR-2113, hsa-miR-2116-5p, hsa-miR-2117, hsa-miR-212-3p, hsa-miR-214-5p, hsa-miR-215-5p, hsa-miR-22-5p,
hsa-miR-221-3p, hsa-miR-222-3p, hsa-miR-24-3p, hsa-miR-2467-3p, hsa-miR-2681-5p, hsa-miR-26a-5p, hsa-miR-26b-5p, hsa-miR-27b-3p, hsa-miR-302a-3p, hsa-miR-302b-3p, hsa-miR-302c-3p, hsa-miR-302d-3p, hsa-miR-302e, hsa-miR-30a-3p, hsa-miR-30a-5p, hsa-miR-30c-1-3p, hsa-miR-30c-2-3p, hsa-miR-30c-5p, hsa-miR-30d-3p, hsa-miR-30e-3p, hsa-miR-3116, hsa-miR-3133, hsa-miR-3152-5p, hsa-miR-3154, hsa-miR-3163,
hsa-miR-3184-3p, hsa-miR-3189-5p, hsa-miR-3190-5p, hsa-miR-320e, hsa-miR-324-3p, hsa-miR-329-3p, hsa-miR-329-5p, hsa-miR-335-5p, hsa-miR-33a-3p, hsa-miR-33b-3p, hsa-miR-34a-3p, hsa-miR-34a-5p, hsa-miR-3611, hsa-miR-3613-3p, hsa-miR-362-3p, hsa-miR-3658, hsa-miR-3662, hsa-miR-3664-3p, hsa-miR-3667-3p, hsa-miR-3668, hsa-miR-3678-3p, hsa-miR-372-3p, hsa-miR-373-3p, hsa-miR-377-5p, hsa-miR-3924,
hsa-miR-3926, hsa-miR-3941, hsa-miR-3942-3p, hsa-miR-3945, hsa-miR-410-3p, hsa-miR-421, hsa-miR-423-3p, hsa-miR-424-5p, hsa-miR-4252, hsa-miR-4265, hsa-miR-4272, hsa-miR-4273, hsa-miR-4277, hsa-miR-4279, hsa-miR-4284, hsa-miR-4296, hsa-miR-4310, hsa-miR-4322, hsa-miR-4434, hsa-miR-4465, hsa-miR-4516, hsa-miR-4517, hsa-miR-4518, hsa-miR-4524a-3p, hsa-miR-4524a-5p,
hsa-miR-4524b-3p, hsa-miR-4524b-5p, hsa-miR-4531, hsa-miR-4536-3p, hsa-miR-4648, hsa-miR-4650-5p, hsa-miR-4654, hsa-miR-4663, hsa-miR-4668-5p, hsa-miR-4677-5p, hsa-miR-4722-3p, hsa-miR-4724-3p, hsa-miR-4724-5p, hsa-miR-4726-3p, hsa-miR-4727-5p, hsa-miR-4728-3p, hsa-miR-4731-5p, hsa-miR-4733-5p, hsa-miR-4753-3p, hsa-miR-4758-3p, hsa-miR-4761-3p, hsa-miR-4769-5p, hsa-miR-4774-3p, hsa-miR-4781-3p, hsa-miR-4786-5p,
hsa-miR-4789-5p, hsa-miR-483-3p, hsa-miR-484, hsa-miR-493-3p, hsa-miR-497-5p, hsa-miR-498-5p, hsa-miR-5001-3p, hsa-miR-5007-3p, hsa-miR-5008-3p, hsa-miR-501-5p, hsa-miR-5010-3p, hsa-miR-5011-5p, hsa-miR-503-5p, hsa-miR-5089-5p, hsa-miR-5094, hsa-miR-510-3p, hsa-miR-5100, hsa-miR-511-3p, hsa-miR-512-3p, hsa-miR-515-3p, hsa-miR-517a-3p, hsa-miR-517b-3p, hsa-miR-517c-3p, hsa-miR-5193, hsa-miR-519d-3p,
hsa-miR-519e-3p, hsa-miR-520a-3p, hsa-miR-520b-3p, hsa-miR-520c-3p, hsa-miR-520d-3p, hsa-miR-520e-3p, hsa-miR-520g-3p, hsa-miR-520h, hsa-miR-526b-3p, hsa-miR-539-5p, hsa-miR-548ae-3p, hsa-miR-548aj-3p, hsa-miR-548aq-3p, hsa-miR-548av-3p, hsa-miR-548az-5p, hsa-miR-548c-3p, hsa-miR-548e-5p, hsa-miR-548g-3p, hsa-miR-548n, hsa-miR-548s, hsa-miR-548t-5p, hsa-miR-548x-3p, hsa-miR-550a-3-5p, hsa-miR-550a-5p, hsa-miR-551b-5p,
hsa-miR-5583-3p, hsa-miR-5588-3p, hsa-miR-5589-5p, hsa-miR-5683, hsa-miR-5689, hsa-miR-5692a, hsa-miR-5693, hsa-miR-5699-5p, hsa-miR-5703, hsa-miR-576-3p, hsa-miR-577, hsa-miR-578, hsa-miR-584-3p, hsa-miR-590-3p, hsa-miR-597-3p, hsa-miR-603, hsa-miR-607, hsa-miR-6086, hsa-miR-615-3p, hsa-miR-619-5p, hsa-miR-620, hsa-miR-627-3p, hsa-miR-642a-3p, hsa-miR-642b-3p, hsa-miR-646,
hsa-miR-649, hsa-miR-6499-3p, hsa-miR-6504-3p, hsa-miR-6505-3p, hsa-miR-6506-5p, hsa-miR-6514-3p, hsa-miR-655-5p, hsa-miR-660-3p, hsa-miR-661, hsa-miR-6715b-3p, hsa-miR-6727-3p, hsa-miR-6730-3p, hsa-miR-6731-5p, hsa-miR-6732-3p, hsa-miR-6737-3p, hsa-miR-6738-3p, hsa-miR-6739-3p, hsa-miR-6747-3p, hsa-miR-6759-5p, hsa-miR-6760-3p, hsa-miR-6768-5p, hsa-miR-6770-5p, hsa-miR-6778-3p, hsa-miR-6778-5p, hsa-miR-6788-5p,
hsa-miR-6791-3p, hsa-miR-6796-5p, hsa-miR-6807-5p, hsa-miR-6809-3p, hsa-miR-6811-3p, hsa-miR-6829-3p, hsa-miR-6835-3p, hsa-miR-6838-5p, hsa-miR-6849-3p, hsa-miR-6872-3p, hsa-miR-6878-5p, hsa-miR-6882-3p, hsa-miR-6886-5p, hsa-miR-6894-3p, hsa-miR-7-5p, hsa-miR-7107-5p, hsa-miR-7156-5p, hsa-miR-7157-3p, hsa-miR-7157-5p, hsa-miR-7159-3p, hsa-miR-7160-5p, hsa-miR-7162-3p, hsa-miR-764, hsa-miR-7850-5p, hsa-miR-8077,
hsa-miR-8085, hsa-miR-8485, hsa-miR-877-5p, hsa-miR-888-3p, hsa-miR-889-3p, hsa-miR-93-3p, hsa-miR-93-5p, hsa-miR-942-3p, hsa-miR-95-5p, hsa-miR-98-3p, hsa-miR-99b-3p

microRNA set: dosage compensation by inactivation of X chromosome (GO:0009048)
